ASH1L (ASH1 like histone lysine methyltransferase)
Homo sapiens, ChEA3 tissue library, lymphatic

Content: genes co-expressed with the factor in samples of this tissue

Co-expressed genes (300):
KMT2C, USF3, OLA1P3, USP34, TNRC6B, MED13, NIPBL, KIAA1328, ZNF506, BRD10, PHC3, EP300, KMT2A, MYCBP2, FAM228B, VPS13D, VPS13B, SMG1, RP11-455G16.1, ALMS1, PRRC2C, ADAMTSL3, SETD2, SOD2, PHF3,
RPAP2, PCDHA4, JMJD1C, CEP350, MBD5, FRK, NOPCHAP1, ACOT11, BPTF, UBR4, CHD2, AGO3, KANSL1, FBXL20, MYLK3, TUT4, MIPOL1, TET2, CLN5, POU2F1, RP11-307A17.2, RP11-274B21.1, PDE6A, ZNF493, CNOT1,
ATXN3, GADL1, UBN2, PIK3C3, FAM241A, ZNF141, ZNF264, TMEM182, INTU, HELB, ATP9B, ARID1B, CHD9, RC3H1, XRN1, SPEN, SP1, BIRC6, POU5F2, ZNF233, GALR1, CDK12, LCLAT1, HTN3, KAT6A,
TTC34, AKAP11, NSD1, SFT2D2, SMAD2, LINC02898, C4orf36, ELK4, FRYL, BLOC1S6, SETX, DENND4A, REL, TMEM131, SETD5, USP24, ZNF814, ALG11, RALGAPA1, MGA, ZBTB20, TYW5, CYB5R5, ZNF471, GSTO2,
CREBBP, PIAS1, ZNF782, C12orf42, PCDHA10, RREB1, RBM33, STK33, SMCHD1, CCDC125, CSPG4P12, CCDC30, CLASP1, HNRNPA1P54, ZNF8, RP11-484L7.2, ZNF37A, VPS13C, CCSER1, RP11-386I23.1, COA1, SON, SIMC1, GATAD2B, AKR1B15,
AKAP9, INTS6, ZNF430, TMC2, ZNF407, BRWD3, ZNF585B, MKLN1, SCAF8, RNF169, TBC1D8B, CDKL5, HIVEP1, CHP2, TRIM38, WDPCP, PCF11, ZC3H11D, ZNF398, ZNF708, KDM5A, WNK1, DDX6, INO80D, PPP5D1P,
SIPA1L1, PARP14, DMXL1, AFF1, SHISA9, ERVW-1, ZNF571, RP11-536C10.3, ZNF675, ZFC3H1, ASTN2, FGF13, ZNF236, ATM, SLC16A7, SCAF11, RP5-1000K24.2, LRCH3, MDM4, KPNA5, ATXN2, ATF7IP, ERC1, ZBTB37, ATXN7,
RFX7, NF1, C12orf76, CYB5R4, PCM1, SHPRH, ZNF652, ZBTB25, RP11-44D5.1, RICTOR, PIKFYVE, ORC4, MPV17L, HUWE1, VPS53, ZNF587, DNAJB7, TMEM212, DICER1, UTY, DOP1A, SLC35E3, ZNF585A, KMT2E, AC008072.1,
ZNF451, BOD1L1, PDK1, PATE4, AL023806.1, ARID2, RALGAPB, ZNF609, ZNF26, PRR14L, NUP153, KMT2D, ZNF791, ZNF621, MAB21L3, ANKRD44, ZNF562, ARID1A, ODCP, ANKRD17, MYH7B, PRDM7, TMEM45A, CCDC141, BRWD1,
TRIP11, KYNU, BTBD18, BRAF, UNC80, ATP10B, LNPEP, ZNF670-ZNF695, MTRFR, ZDHHC15, RSF1, TIGD1, EYS, TMEM14EP, RESF1, LHFPL5, RP11-392O18.2, NCOA1, TTC3, NSD3, RP11-635N19.2, SESN3, NPAT, CEP97, EMSY,
DOCK11, NIPAL3, KDM4C, ZFP42, ATXN7L1, KCNRG, KCNV1, CFLAR, GYG2P1, PRDM2, AGO1, DYRK1A, USP37, ZNF445, RP11-568G11.4, CYSLTR1, VCPIP1, RPS16P5, NCOA3, GDAP2, BTLA, CHD6, PROSER3, ZCCHC2, FSIP2,
SNX27, SLC6A20, REV3L, ZNF507, DIDO1, B4GALNT2, KLHL24, UBR5, SPG11, EFCAB5, AC002400.1, AC140076.1, EFCAB3, ZNF431, CTD-2554C21.2, ZNF382, TRRAP, MEIOC, AL365202.1, L2HGDH, OR11A1, NOS1, KCNB1, TAS2R18P, RP11-950K24.2
